Transcription factor: Notch4 (notch 4)
Species: Mus musculus
Database: TFLink, small- and large-scale evidence

Targets (3):
- Dlk1 (delta like non-canonical Notch ligand 1)
- Hes1 (hes family bHLH transcription factor 1)
- Hey1 (hairy/enhancer-of-split related with YRPW motif 1)
